Organism: Homo sapiens
Source: DIANA-TarBase v9 (part 1 of 2)

Targets supported by AGO-IP (9):
- FGFR1 (fibroblast growth factor receptor 1)
- KLK2 (kallikrein related peptidase 2)
- HRAS (HRas proto-oncogene, GTPase)
- TMPRSS2 (transmembrane serine protease 2)
- NCOA4 (nuclear receptor coactivator 4)
- MNAT1 (MNAT1 component of CDK activating kinase)
- F2RL1 (F2R like trypsin receptor 1)
- CDK1 (cyclin dependent kinase 1)
- TPD52L1 (TPD52 like 1)

Targets supported by AGO-IP, HITS-CLIP (1):
CREB1

Targets supported by AGO-IP, HITS-CLIP, Luciferase Reporter Assay, PAR-CLIP, RNA-Seq, qPCR (1):
STX6

Targets supported by AGO-IP, HITS-CLIP, Luciferase Reporter Assay, PAR-CLIP, qPCR (1):
GTF2H1

Targets supported by AGO-IP, HITS-CLIP, Microarrays, PAR-CLIP, qCLASH, sRNA-Seq (1):
PSAP

Targets supported by AGO-IP, HITS-CLIP, PAR-CLIP, qPCR, sRNA-Seq (1):
- CCNB1 (cyclin B1)

Targets supported by AGO-IP, HITS-CLIP, PAR-CLIP, sRNA-Seq (1):
- PEA15 (proliferation and apoptosis adaptor protein 15)

Targets supported by AGO-IP, HITS-CLIP, sRNA-Seq (4):
- NCOR2 (nuclear receptor corepressor 2)
- NDRG3 (NDRG family member 3)
- PARK7 (Parkinsonism associated deglycase)
- RAN (RAN, member RAS oncogene family)

Targets supported by AGO-IP, Luciferase Reporter Assay, Microarrays, qPCR (1):
ROCK1

Targets supported by Chimeric fragments (1):
JCAD

Targets supported by Chimeric fragments, HITS-CLIP, PAR-CLIP (1):
- CLIP1 (CAP-Gly domain containing linker protein 1)

Targets supported by Chimeric fragments, HITS-CLIP, PAR-CLIP, sRNA-Seq (2):
- IMPDH1 (inosine monophosphate dehydrogenase 1)
- TMOD3 (tropomodulin 3)

Targets supported by Chimeric fragments, HITS-CLIP, RNA-Seq (1):
SLC6A6

Targets supported by Genetic Testing (2):
- MITD1 (microtubule interacting and trafficking domain containing 1)
- PRR14 (proline rich 14)

Targets supported by Genetic Testing, HITS-CLIP, Luciferase Reporter Assay, Western Blot (1):
- MAFB (MAF bZIP transcription factor B)

Targets supported by Genetic Testing, Western Blot (3):
CYP27A1, KIFAP3, TPT1

Targets supported by HITS-CLIP (2051):
AAK1, AARS2, ABCA1, ABCA3, ABCB6, ABCB8, ABCC10, ABCC9, ABCG1, ABCG8, ABHD17C, ABHD3, ABHD4, ABI2, ABR, ABTB2, ABTB3, AC079447.1, AC132217.2, ACAP2, ACER2, ACO1, ACOT13, ACOT8, ACSL1,
ACSL5, ACSS2, ACTR10, ACTR1B, ACVR1C, ACVR2A, ACVRL1, ADAM12, ADAM17, ADAM22, ADAMTS1, ADAMTS12, ADAMTS9, ADARB2, ADAT1, ADCY1, ADCY2, ADCYAP1, ADGRB2, ADGRB3, ADGRE2, ADGRE3, ADGRF5, ADGRG2, ADGRG6,
ADGRL3, ADGRL4, ADGRV1, ADIPOR2, ADO, ADPGK, ADRB1, AFDN, AFF4, AFG2A, AFP, AFTPH, AGAP3, AGK, AGO1, AGO3, AHCTF1, AHCYL2, AHDC1, AHI1, AK5, AKAP6, AKTIP, ALDH1A1, ALDH1L1,
ALDH1L2, ALDH4A1, ALDH5A1, ALDH6A1, ALDOC, ALG14, ALG2, ALG9, ALKBH8, ALMS1, AMACR, AMER1, AMER2, AMIGO3, AMN1, AMOTL2, AMY2B, ANAPC16, ANGEL2, ANGPT1, ANK2, ANKAR, ANKMY2, ANKRD12, ANKRD17,
ANKRD29, ANKRD34B, ANKRD36, ANKRD44, ANKS1A, ANO10, ANO6, ANTXR2, AP2A2, AP4B1, AP5S1, APAF1, APBA1, APBB1, APC, APCDD1, APLP1, APPBP2, AQP1, AR, ARF6, ARFGEF1, ARFGEF3, ARFIP1, ARHGAP1,
ARHGAP18, ARHGAP19-SLIT1, ARHGAP20, ARHGAP42, ARHGEF10, ARHGEF10L, ARHGEF17, ARHGEF3, ARHGEF37, ARHGEF4, ARID1B, ARID2, ARIH1, ARK2C, ARL15, ARL4C, ARL4D, ARLN, ARMC8, ARMCX5, ARPP21, ARX, ASAP2, ASB8, ASCC3,
ASH2L, ASRGL1, ASXL2, ASXL3, ATAD5, ATCAY, ATE1, ATF2, ATG2A, ATG4B, ATG4D, ATL1, ATM, ATP13A1, ATP1A2, ATP1A3, ATP2B1, ATP2B2, ATP2B4, ATP6V0A2, ATP6V1A, ATP6V1G2-DDX39B, ATP7A, ATP8A1, ATP8A2,
ATP8B2, ATP9B, ATRN, ATRNL1, ATXN2, ATXN3, AUTS2, AXIN2, AZI2, B3GALNT2, B3GALT2, B4GALNT1, B4GALT6, BACE1, BACH2, BAG2, BAZ1A, BAZ2B, BBS2, BBS7, BCDIN3D, BCL2, BCL6B, BCL7A, BCOR,
BDP1, BEND6, BEX5, BGN, BHLHE41, BICC1, BLTP3A, BMAL1, BMP8B, BMPER, BNC1, BNIP3L, BORCS7, BORCS7-ASMT, BPNT2, BRAF, BRAP, BRD1, BRD10, BRD4, BRI3BP, BRPF3, BRSK1, BTBD8, BTNL9,
BTRC, BUB1, C11orf68, C11orf87, C19orf12, C1GALT1, C1orf198, C1orf50, C1QTNF1, C1S, C21orf58, C21orf91, C22orf39, C2CD3, C2orf15, C3, C3orf18, C3orf70, C4BPA, C5, C6orf47, C6orf89, CAAP1, CAB39, CAB39L,
CABLES1, CABLES2, CACNA1B, CACNA2D1, CACNB2, CACNB4, CADPS, CADPS2, CALB2, CALCOCO1, CAMK1D, CAMKK1, CAMKK2, CAMKV, CAMSAP1, CANT1, CAPN7, CARNMT1, CASD1, CASQ2, CAVIN2, CBFA2T2, CBLB, CBLL1, CBY1,
CCDC125, CCDC126, CCDC138, CCDC30, CCDC50, CCDC85A, CCDC88A, CCNDBP1, CCNJ, CCNO, CCNY, CCNYL1, CCSER2, CD109, CD2AP, CD302, CDC42BPG, CDC42SE2, CDC73, CDH11, CDIN1, CDK12, CDK8, CDKL2, CDS2,
CDYL, CDYL2, CELF2, CELF3, CELSR3, CEMIP, CENPC, CEP120, CEP162, CEP192, CEP250, CEP290, CEP295, CEP57, CEP57L1, CEP63, CEP68, CEP78, CEP85, CEP85L, CEPT1, CERS6, CFAP69, CGRRF1, CHD1,
CHD5, CHD7, CHKA, CHL1, CHM, CHPT1, CHRM2, CHUK, CIAO1, CIART, CIP2A, CISD1, CKAP2L, CKMT1A, CLCN4, CLIP2, CLIP4, CLK1, CLMP, CLOCK, CLPX, CLVS2, CMTM4, CMTR2, CMYA5,
CNKSR2, CNOT10, CNOT11, CNST, CNTN1, CNTN2, CNTN4, CNTNAP1, CNTNAP2, CNTNAP5, COA7, COCH, COG7, COL11A1, COL1A2, COL6A3, COMMD10, COPG2, CORO1A, COX11, COX18, CPEB3, CPLANE1, CPM, CPNE4,
CPOX, CREB3L1, CREBBP, CREBL2, CREG2, CRLS1, CRNKL1, CROT, CRTC1, CRYAB, CRYBG1, CSGALNACT1, CSK, CSTF1, CSTF2T, CTAGE8, CTC1, CTCF, CTDP1, CTDSPL, CTDSPL2, CTIF, CTNNA2, CTNND2, CTR9,
CTTNBP2, CUL5, CUX2, CXCL5, CXXC5, CYBC1, CYBRD1, CYLD, CYP2R1, CYRIA, CZIB, DAAM1, DAAM2, DACH1, DAGLA, DAPK1, DBT, DCAF10, DCLK1, DCLK2, DCTN4, DCUN1D4, DCUN1D5, DCX, DDAH1,
DDHD1, DDHD2, DDX39B, DDX60L, DENND11, DENND4A, DENND5A, DENND6A, DEPDC5, DERL2, DGKB, DGKD, DGKG, DGLUCY, DHRS11, DHX29, DIDO1, DIP2C, DIPK1B, DISP2, DISP3, DIXDC1, DKK1, DKK3, DLC1,
DLG2, DLGAP2, DLK1, DLX2, DMD, DMPK, DMXL1, DMXL2, DNAAF5, DNAAF9, DNAJA2, DNAJB12, DNAJC1, DNAJC16, DNAJC3, DNAJC6, DNAL1, DNM1, DNM3, DNMT3A, DOCK10, DOCK11, DOCK3, DOCK4, DOCK5,
DOCK6, DOP1A, DPAGT1, DPH1, DPH5, DPP10, DPP6, DPT, DPY19L4, DPYD, DPYSL5, DRC11, DSC2, DSTYK, DTL, DTNA, DTNBP1, DUS4L, DUS4L-BCAP29, DUSP19, DUSP28, DUSP4, DUSP7, DYNC2H1, DYRK1A,
DYRK2, DZIP3, E2F3, EBF1, EDA, EDEM2, EEF1AKMT2, EEF1E1-BLOC1S5, EFNA2, EFNA5, EFNB2, EGR1, EHD1, EHF, EIF2AK3, EIF3CL, EIF4EBP2, EIF5A2, ELAPOR2, ELK4, ELMOD2, ELOVL6, ELP2, ELP4, EML1,
EML4, ENOX1, ENPP1, ENPP2, ENSG00000167774, ENSG00000241489, ENSG00000249967, ENSG00000254692, ENSG00000255439, ENSG00000257065, ENSG00000258466, ENSG00000258529, ENSG00000258653, ENSG00000258674, ENSG00000258790, ENSG00000258830, ENSG00000259522, ENSG00000259529, ENSG00000263020, ENSG00000266086, ENSG00000266302, ENSG00000267110, ENSG00000267261, ENSG00000269179, ENSG00000270149,
ENSG00000272162, ENSG00000273155, ENSG00000273217, ENSG00000282034, ENSG00000283580, ENSG00000283761, ENSG00000283765, ENSG00000283952, ENSG00000284057, ENSG00000284461, ENSG00000284626, ENSG00000284820, ENSG00000285064, ENSG00000285130, ENSG00000285238, ENSG00000285505, ENSG00000285635, ENSG00000285897, ENSG00000285901, ENSG00000285982, ENSG00000286001, ENSG00000286231, ENSG00000286235, ENSG00000288591, ENSG00000288698,
ENSG00000288725, ENSG00000289517, ENSG00000289694, ENSG00000289697, ENSG00000289720, ENSG00000289758, ENSG00000289791, ENSG00000290315, ENSG00000290318, EP300, EPB41, EPB41L3, EPHA4, EPHA7, EPHX3, EPM2AIP1, ERBB4, ERCC6, ERG28, ERICH3, ERMN, ESR1, ESRP1, ESRRG, ETFDH,
ETV1, ETV5, EXOC2, EXOC4, EXOSC6, EXTL3, EYA3, F13A1, FA2H, FAABTP, FAF1, FAM110C, FAM114A1, FAM135B, FAM13B, FAM149A, FAM161B, FAM163B, FAM171B, FAM193A, FAM20B, FAM216A, FAM219B, FAM222A, FAM3C,
FAM50B, FAM53B, FAM78A, FAM78B, FAM91A1, FANCB, FASTKD2, FAT4, FAXC, FBXL20, FBXO10, FBXO25, FBXO34, FBXO45, FBXO5, FBXO8, FBXW11, FCGBP, FER, FGF14, FGFR2, FHL5, FHOD3, FKBP5, FKBP7,
FLRT2, FLT1, FMN2, FNBP1, FNBP4, FNDC3A, FNDC3B, FNDC5, FOXC1, FOXG1, FOXJ2, FOXN3, FRA10AC1, FREM2, FRK, FRMD3, FRMD4A, FRRS1L, FRZB, FSTL4, FUT4, FUT9, FYCO1, FZD1, FZD3,
GAB1, GABBR1, GABRA2, GABRA3, GABRA4, GABRB2, GABRG2, GAD1, GAL3ST4, GALK2, GAP43, GAREM1, GASK1B, GATA2, GATA3, GATA6, GCLM, GCOM1, GDA, GDPGP1, GFOD1, GFPT1, GFRA1, GGT1, GIGYF1,
GIGYF2, GJA1, GLCCI1, GLG1, GLI4, GLIPR2, GLIS1, GLTP, GMDS, GMEB1, GMIP, GMPPA, GMPPB, GNA12, GNAI3, GNAQ, GNPTAB, GPC5, GPM6A, GPR135, GPR158, GPR180, GPR26, GPR88, GPRC5B,
GRAMD2B, GRB10, GREB1, GREB1L, GRHL2, GRIA4, GRIN2A, GRIN2B, GRM2, GRM3, GRM5, GSTCD, GSTO2, GTF2A1, GTF2H2, GTF3C4, GUCY1A2, GUCY1B1, GUF1, GULP1, GXYLT1, H2AC4, H3C3, H4C1, HABP4,
HACE1, HDAC6, HEATR1, HEATR3, HEATR5B, HECA, HECTD4, HECW1, HELZ2, HEMK1, HERC1, HERC3, HFE, HGSNAT, HHATL, HHIP, HIBCH, HINT3, HIPK3, HIRA, HIVEP2, HIVEP3, HLF, HLTF, HNRNPLL,
HOMEZ, HOPX, HOXC11, HP, HPCA, HPCAL4, HPD, HPDL, HPX, HRH1, HS2ST1, HSBP1L1, HSD17B12, HSDL1, HSF2, HSPA1A, HSPA1B, HSPA2, HSPA4L, HSPB3, HSPE1-MOB4, HTD2, HTR2A, HTRA3, HTT,
HYCC2, HYLS1, IBTK, ICA1L, ICAM2, ID4, IDS, IFNAR1, IFT22, IFT57, IFT74, IGF1R, IGF2, IGFBP5, IGLON5, IKZF4, IL18BP, IL1RAP, IL1RAPL1, IL6ST, ING1, ING2, ING3, INHBB, INIP,
INO80B-WBP1, INPP5A, INPP5D, INPP5F, INPP5K, INS-IGF2, INTS2, INTS6L, INTS7, INTS8, INVS, IPMK, IPO11, IQGAP2, IRF2BP1, IRF2BP2, IRF9, IRX4, ISG20L2, ISLR, ITFG1, ITGA1, ITM2B, ITPK1, ITPRIPL2,
ITSN1, ITSN2, IVNS1ABP, JADE2, JARID2, JAZF1, KALRN, KANSL1L, KAT5, KAT6B, KATNAL1, KBTBD11-OT1, KBTBD3, KBTBD6, KBTBD7, KCNA1, KCNC1, KCNC2, KCNH1, KCNH3, KCNJ2, KCNJ3, KCNK10, KCNK6, KCNQ5,
KCTD16, KCTD9, KDM1B, KDM3A, KDM4A, KDM5A, KDM5D, KDM6A, KDSR, KIAA0232, KIAA0319L, KIAA1217, KIAA1549, KIAA1671, KIF13B, KIF14, KIF16B, KIF1A, KIF1B, KIF21B, KIF3A, KIF3B, KIF5A, KIF5C, KIT,
KITLG, KLF12, KLF4, KLF7, KLHDC1, KLHDC10, KLHDC4, KLHDC8B, KLHL11, KLHL18, KLHL2, KLHL20, KLHL36, KLHL9, KPNA4, KPNA5, KRAS, KRT222, KSR1, KSR2, KY, LACTB, LATS1, LDLRAD4, LEMD3,
LGR4, LHFPL6, LHX2, LIG3, LIMK2, LIMS1, LIN52, LIN7C, LIPT1, LMBR1, LMBR1L, LMBRD2, LMLN, LMO3, LMTK2, LMX1B, LNPEP, LOC114841035, LOC128031833, LONP2, LONRF2, LPCAT4, LPIN2, LRCH3, LRCH4,
LRIG3, LRP12, LRP4, LRRC4, LRRC41, LRRC7, LRRC8E, LRRCC1, LRRK2, LRRTM2, LTBP1, LTN1, LTO1, LUZP1, LY75, LYAR, LYPD3, LYRM9, LYSMD2, LYSMD3, LZTFL1, LZTS1, LZTS3, MAGED4B, MAGI1,
MAGI2, MAL2, MAMDC2, MAML1, MAML3, MAN1A2, MAN1C1, MAN2A1, MAN2A2, MAN2C1, MAP2, MAP3K1, MAP3K14, MAP3K3, MAP3K4, MAP3K5, MAP9, MAPK13, MAPK14, MAPK8, MAPK8IP3, MAPRE2, MAPRE3, MARCHF1, MARCHF3,
MARCHF8, MARVELD3, MASP1, MAST1, MAST2, MAST3, MAST4, MASTL, MATN2, MBNL2, MBOAT2, MBTPS2, MCC, MCF2L2, MCM3AP, MCM8, MCOLN1, MCTP1, MCTS1, MCTS2, MDGA1, MDGA2, MDN1, ME2, MED14,
MED17, MED20, MED23, MED28, MED29, MEF2A, MEGF9, MELTF, MEMO1, METTL25, METTL3, MEX3D, MFGE8, MFN1, MGAT1, MGAT5, MGME1, MGP, MIA3, MICU2, MIDEAS, MIEF1, MINDY3, MIPOL1, MITF,
MLLT10, MMAA, MME, MMP16, MMP24, MMS19, MMS22L, MMUT, MOB1A, MOG, MON2, MORC2, MPHOSPH8, MPI, MPLKIP, MPP1, MPPED1, MR1, MRAS, MRE11, MRPL30, MRPL45, MRTFB, MSH3, MSL2,
MSMO1, MTA3, MTBP, MTCL1, MTF2, MTFR1, MTMR10, MTMR3, MTR, MTSS1, MTURN, MUC6, MVK, MYCBP2, MYCL, MYD88, MYNN, MYO16, MYO5A, MYO5C, MYO7A, MYOM2, MYORG, MYT1L, MYZAP,
NAA15, NAA35, NAA60, NAMPT, NAV2, NBAS, NBEA, NBEAL1, NBEAL2, NBN, NCAM1, NCAPD3, NCAPG, NCDN, NCEH1, NCK2, NCKAP5, NCOA1, NCOA2, NDST1, NDST3, NECAB1, NEDD4L, NEFM, NEGR1,
NEK9, NELL2, NEMP1, NET1, NEURL4, NEUROD6, NEUROG2, NF2, NFASC, NFIL3, NFKBIZ, NFYA, NGLY1, NHS, NIM1K, NINL, NIPA1, NIPAL2, NIPAL3, NIPSNAP3A, NKX3-2, NKX6-1, NLGN1, NLN, NLRX1,
NME6, NME9, NMT2, NNAT, NOG, NOP9, NOTCH4, NOVA1, NOVA2, NPAS3, NPC1, NPNT, NPTX1, NPTX2, NR6A1, NRAP, NRCAM, NRDE2, NRP1, NRP2, NRXN1, NSD3, NSF, NSFL1C, NT5C2,
NT5DC3, NT5E, NTN4, NUAK1, NUBPL, NUDT11, NUDT22, NUP153, NYAP1, NYAP2, OGFRL1, ONECUT2, OPA1, OPLAH, OPTN, ORC3, ORC6, OSBPL11, OSBPL1A, OSBPL6, OSGIN2, OSMR, OSTF1, OTOGL, OTUD3,
OTUD7B, OXR1, P4HA1, PABIR1, PACC1, PAG1, PAK1, PAK3, PALS1, PALS2, PANX1, PAPSS2, PAQR8, PARG, PARL, PARP4, PATJ, PATL1, PCDH18, PCDH19, PCDH9, PCDHA3, PCDHB11, PCDHGC3, PCF11,
PCGF5, PCNX4, PCSK1, PCSK2, PCSK5, PCYOX1, PDE10A, PDE12, PDE1A, PDE3B, PDE5A, PDE7B, PDGFC, PDGFD, PDGFRA, PDIA3, PDK3, PDPK1, PDS5B, PDSS1, PDSS2, PDZD8, PEAK1, PECAM1, PEG3,
PENK, PEX1, PEX11B, PEX13, PEX14, PEX19, PEX39, PEX5L, PFKFB2, PFKFB3, PGAP4, PGGT1B, PGM2, PGM3, PGM5, PHACTR1, PHACTR2, PHACTR4, PHAX, PHETA2, PHF14, PHF20, PHF20L1, PHF3, PHF6,
PHKG2, PHLDB2, PHYH, PHYHIPL, PI15, PI4K2A, PI4KA, PIANP, PIAS1, PIGM, PIGY, PIH1D2, PIK3C3, PIK3CA, PIK3IP1, PIK3R1, PIK3R4, PIKFYVE, PIP4K2A, PIP4K2C, PIP4P2, PITPNC1, PKIA, PLA2G15, PLAC8,
PLAGL2, PLBD2, PLCE1, PLCL1, PLEKHA5, PLEKHM2, PLN, PLPP1, PLPPR1, PLPPR2, PLPPR4, PLXDC2, PLXNA1, PLXNA3, PLXNA4, PNLIPRP1, PNMA8C, PNPT1, POC1B-GALNT4, POGLUT3, POLE2, POLG, POLH, POLQ, POLR1B,
POMK, POU3F2, POU3F3, PPARA, PPARGC1B, PPAT, PPEF2, PPFIA1, PPFIBP1, PPM1A, PPM1D, PPM1E, PPM1K, PPM1L, PPP1R12A, PPP1R16B, PPP1R3B, PPP1R9B, PPP4R1, PPP4R3B, PPP6R2, PPT2, PRDM10, PRDM16, PRDM2,
PREB, PREPL, PREX2, PRICKLE1, PRICKLE2, PRKAA2, PRKACA, PRKACB, PRKAG2, PRKAR2A, PRKCA, PRKCB, PRKCE, PRKCI, PRKD2, PRKD3, PRKG1, PRORP, PROS1, PROSER1, PROSER3, PROX1, PRP4K, PRPF39, PRR15,
PRRC2A, PRRC2B, PRRT2, PRRX1, PRSS12, PRTN3, PRUNE1, PRUNE2, PSEN1, PSKH1, PSME4, PTAR1, PTBP2, PTCH1, PTCHD4, PTK2B, PTN, PTP4A3, PTPN3, PTPN5, PTPN9, PTPRA, PTPRB, PTPRD, PTPRE,
PTPRJ, PTPRM, PTPRN2, PTPRO, PTPRQ, PTPRZ1, PUS1, PUS7, PYGO1, PYURF, QTMAN, R3HDM1, R3HDM2, R3HDM4, RAB22A, RAB33B, RAB35, RAB39A, RAB3C, RAB3GAP1, RAB3GAP2, RAB3IP, RAB40C, RAB6B, RAB8B,
RABGGTA, RAI1, RALA, RANBP10, RANBP2, RAP2A, RAPGEF2, RAPGEF4, RAPGEF5, RASD1, RASGEF1A, RASGRF1, RASGRF2, RASL11B, RAVER2, RBFOX2, RBM18, RBM20, RBM48, RBPMS, RBSN, RCAN2, RECK, REEP1, REL,
RELL1, REPS2, RETREG3, REV3L, RFC1, RFXAP, RGCC, RGMA, RGPD5, RHOBTB2, RHOT1, RIC8B, RIMBP2, RIMKLA, RIMS4, RIN2, RIT1, RIT2, RMC1, RMND5B, RMP64, RND2, RNF103-CHMP3, RNF115, RNF128,
RNF13, RNF130, RNF141, RNF144A, RNF146, RNF152, RNF157, RNF2, RNF220, RNF34, RNF8, RNGTT, ROBO2, ROBO4, ROR1, RORA, RORB, RP2, RPEL1, RPF2, RPS6KA1, RPS6KA6, RPS6KC1, RREB1, RSBN1,
RSBN1L, RSF1, RSPRY1, RSRC2, RTCA, RTN1, RUFY1, RUNDC1, RUNX1T1, RYBP, RYR2, S1PR2, SAC3D1, SALL4, SAMD4A, SAMD9L, SAP130, SAP30L, SAV1, SCAI, SCAMP2, SCARB2, SCLT1, SCML1, SCN1B,
SCN2A, SCN2B, SCN3A, SCN4B, SCN8A, SCRIB, SCRT1, SCYL2, SCYL3, SDE2, SEC24A, SEC24B, SEC24D, SEC63, SEL1L, SEMA4G, SEMA5B, SEMA6D, SENP1, SENP6, SEPSECS, SEPT5-GP1BB, SEPTIN4, SEPTIN5, SERP2,
SERPINE1, SERPINI1, SESN3, SETBP1, SETD3, SETDB1, SETX, SEZ6L, SEZ6L2, SFMBT1, SFMBT2, SFRP5, SGCB, SGIP1, SGMS2, SGSM1, SH3BGRL2, SH3D19, SH3RF1, SHISA2, SHISA6, SHOC2, SHROOM2, SIAH3, SIL1,
SIN3B, SIRT5, SIX1, SKI, SKIC2, SLA, SLC10A7, SLC12A2, SLC12A5, SLC12A6, SLC17A5, SLC17A6, SLC19A2, SLC1A1, SLC20A2, SLC22A15, SLC22A17, SLC22A23, SLC24A2, SLC25A25, SLC25A27, SLC25A36, SLC25A37, SLC26A2, SLC2A13,
SLC2A3, SLC2A4, SLC2A4RG, SLC30A6, SLC30A7, SLC31A1, SLC32A1, SLC33A2, SLC35A3, SLC35D1, SLC35F2, SLC35F5, SLC38A4, SLC38A7, SLC43A2, SLC4A10, SLC4A3, SLC4A4, SLC5A4, SLC66A2, SLC66A3, SLC6A17, SLC7A14, SLC8A1, SLC9A2,
SLC9A6, SLC9A7, SLCO1A2, SLCO1C1, SLFN13, SLIT2, SLITRK2, SLITRK3, SLITRK4, SLK, SMAD5, SMAD7, SMAP1, SMCR8, SMG8, SMIM14, SMPD1, SMPDL3A, SMYD5, SNAI2, SNAP91, SNPH, SNTA1, SNX10, SNX14,
SNX17, SNX30, SOAT1, SOBP, SOCS1, SOCS4, SOCS5, SOCS6, SORBS1, SORCS1, SORL1, SORT1, SOWAHB, SOX11, SP1, SP100, SP8, SPACA9, SPAG9, SPARC, SPAST, SPIN4, SPOPL, SPRTN, SPRY3,
SPRY4, SPRYD3, SPRYD4, SRPK2, SRPX, SSH2, SST, ST18, ST3GAL5, ST3GAL6, ST6GALNAC5, ST8SIA3, ST8SIA5, STAB1, STAC2, STAMBPL1, STAU2, STEAP4, STIL, STK3, STK36, STK39, STMN2, STX17, STX7,
STXBP6, STYX, SUDS3, SULT2A1, SUPV3L1, SUSD3, SUSD6, SV2A, SV2B, SVEP1, SVIL, SYAP1, SYBU, SYCP2L, SYDE1, SYDE2, SYN1, SYNE1, SYNE2, SYNGAP1, SYNJ1, SYNPO2L, SYNPR, SYT16, SYT4,
TACC1, TACC2, TAF1, TAF3, TAF4, TAF9B, TAFA1, TAPT1, TARS3, TASOR, TASP1, TBC1D12, TBC1D20, TBC1D30, TBC1D4, TBCE, TBX3, TCAIM, TCEAL1, TDRD3, TDRD7, TENM1, TENM2, TENM3, TENM4,
TENT5B, TESK2, TEX15, TEX2, TF, TFAP2C, TFB2M, TFDP2, TFE3, TGFBR3, TGFBRAP1, THAP2, THEM6, THNSL1, THPO, TIA1, TIAL1, TIE1, TIGAR, TIGD5, TIMM23B-AGAP6, TIMP3, TLCD3A, TLCD5, TM4SF18,
TMED5, TMEM121B, TMEM128, TMEM134, TMEM135, TMEM161B, TMEM164, TMEM170A, TMEM178A, TMEM178B, TMEM179B, TMEM181, TMEM200A, TMEM200C, TMEM209, TMEM235, TMEM278, TMEM38B, TMEM39A, TMEM41B, TMEM45A, TMEM47, TMEM63A, TMEM65, TMEM87B,
TMF1, TMLHE, TMOD2, TMT1A, TMT1B, TMTC1, TMTC2, TMX1, TMX2-CTNND1, TMX4, TNFRSF19, TNFRSF21, TNFSF10, TNFSF12-TNFSF13, TNFSF13B, TNFSF18, TNKS, TNNI3, TNNT2, TNR, TNS1, TNS2, TNS3, TOB2, TOM1L2,
TOMM40L, TOPORS, TP53BP1, TP53INP1, TP53INP2, TPP2, TPST1, TRAF6, TRANK1, TRAPPC10, TRAPPC13, TRHDE, TRIM26, TRIM3, TRIM33, TRIM45, TRIM56, TRIM59-IFT80, TRIM62, TRIM67, TRIP11, TRMT5, TRPC4, TRPM7, TRPS1,
TRRAP, TRUB1, TRUB2, TSC2, TSHZ1, TSPAN18, TSPAN7, TSPAN9, TSPYL4, TSPYL5, TSR2, TTBK2, TTC12, TTC13, TTC14, TTC21B, TTC3, TTC39B, TTC9, TTF2, TTLL7, TTN, TTYH3, TUBB2A, TUBB4A,
TUBGCP4, TUBGCP5, TUBGCP6, TUT4, TVP23A, TWSG1, TXNDC16, TYRP1, TYW5, UBA6, UBALD2, UBE2D1, UBE2E2, UBE2J1, UBE2O, UBFD1, UBL3, UBR2, UBXN2B, UEVLD, UFL1, UFSP2, UGGT1, UIMC1, ULBP1,
UMPS, UNC13A, UNC13B, UNC13C, UNKL, UPF2, UROS, USP16, USP2, USP24, USP25, USP28, USP3, USP32, USP4, USP42, USP47, USP53, USP54, USP7, USP8, USP9Y, UTP14C, UTP20, UTRN,
UVRAG, UXS1, VANGL2, VASH1, VAT1L, VCAN, VCPIP1, VCPKMT, VEZF1, VEZT, VIRMA, VKORC1L1, VMA12, VMA21, VPS13B, VPS13C, VPS35, VPS4B, VPS50, VPS53, VSTM2A, VTI1A, VWF, WBP4, WDFY2,
WDR17, WDR19, WDR35, WDR55, WDR7, WDR73, WDSUB1, WDTC1, WSB1, WSB2, WWC1, WWOX, WWP1, XIAP, XK, XPO5, XRCC2, YTHDC1, ZBED6, ZBTB16, ZBTB21, ZBTB26, ZBTB33, ZBTB34, ZBTB41,
ZBTB43, ZBTB44, ZC3H12C, ZC3H6, ZCCHC14, ZCCHC24, ZCCHC3, ZCCHC8, ZDBF2, ZDHHC17, ZDHHC18, ZDHHC2, ZDHHC20, ZDHHC7, ZDHHC8, ZEB2, ZER1, ZFAND2A, ZFAND3, ZFC3H1, ZFP92, ZFYVE1, ZFYVE16, ZFYVE28, ZHX1,
ZKSCAN1, ZMYM3, ZMYM4, ZNF106, ZNF107, ZNF142, ZNF143, ZNF175, ZNF25, ZNF256, ZNF277, ZNF282, ZNF326, ZNF383, ZNF415, ZNF423, ZNF436, ZNF441, ZNF449, ZNF462, ZNF469, ZNF484, ZNF501, ZNF507, ZNF512,
ZNF562, ZNF568, ZNF581, ZNF583, ZNF587, ZNF592, ZNF618, ZNF649, ZNF652, ZNF655, ZNF671, ZNF672, ZNF704, ZNF710, ZNF777, ZNF778, ZNF791, ZNF8, ZNF821, ZNF853, ZSWIM7, ZUP1, ZXDB, ZXDC, ZZEF1,
ZZZ3

Targets supported by HITS-CLIP, Luciferase Reporter Assay, PAR-CLIP, Western Blot, qPCR (1):
SMAD4

Targets supported by HITS-CLIP, Microarrays (19):
ANK3, ARHGAP29, ASNS, ATG2B, CDK19, DDIT3, EDEM1, ENDOD1, ENTPD3, EPS15, GOLT1B, MFSD6, NAP1L3, NME5, PTPRK, RIOX2, RRAGD, STK26, TBPL1

Targets supported by HITS-CLIP, Microarrays, PAR-CLIP (13):
ATXN1, MAP1B, EFR3A, SLC7A11, MACIR, MTMR6, SEL1L3, DCP2, POGK, CEBPG, TNRC6B, BCL2L2, PRNP

Targets supported by HITS-CLIP, Microarrays, PAR-CLIP, RNA-Seq (1):
- RPS6KA5 (ribosomal protein S6 kinase A5)

Targets supported by HITS-CLIP, Microarrays, PAR-CLIP, qCLASH, sRNA-Seq (1):
- CTSA (cathepsin A)

Targets supported by HITS-CLIP, Microarrays, PAR-CLIP, sRNA-Seq (8):
- CLCN3 (Cl-/H+ antiporter 3)
- DDIT4 (DNA damage inducible transcript 4)
- MGAT4B (alpha-1,3-mannosyl-glycoprotein 4-beta-N-acetylglucosaminyltransferase B)
- LAMB2 (laminin subunit beta 2)
- PGM1 (phosphoglucomutase 1)
- TBL1XR1 (TBL1X/Y related 1)
- MRPS35 (mitochondrial ribosomal protein S35)
- COPB1 (coat protein complex I subunit beta 1)

Targets supported by HITS-CLIP, Microarrays, RNA-Seq (2):
- NUDT9 (nudix hydrolase 9)
- PREP (prolyl endopeptidase)

Targets supported by HITS-CLIP, Microarrays, RNA-Seq, sRNA-Seq (1):
CMPK1

Targets supported by HITS-CLIP, Microarrays, qCLASH (1):
CREB3L2

Targets supported by HITS-CLIP, Microarrays, sRNA-Seq (7):
GARS1, MID1IP1, MTHFD2, PHGDH, RTN3, SLC38A1, SLC9D1

Targets supported by HITS-CLIP, PAR-CLIP (732):
YPEL5, ARHGAP12, MAPK6, TRAK1, GSK3B, TBC1D23, KMT2B, VHL, SLC45A4, TRIB1, GAN, KDM3B, WASL, ZMIZ1, PPIG, KMT5B, BTG1, SLC10A3, C5orf22, WARS2, ZNF281, PPP2R3A, ELK3, USPL1, ADGRL2,
KPNA1, CDK17, PCNX1, TANC2, QKI, ZNF134, UGT8, G0S2, SESN1, TGFB2, PURA, TANC1, HIVEP1, CRAMP1, AKIRIN2, NRARP, MRGBP, DCP1A, DIP2B, RBM27, HNRNPA0, ZBED4, MDM2, ZNF594, DEPDC1,
INSIG2, ANKRD13C, KANSL1, KMT2A, TGFBR1, CCDC6, CNR1, ZBTB5, B4GALT5, DNTTIP2, TMEM170B, PPTC7, EDN1, MBNL3, EFCAB14, STIMATE, MIER2, LONRF1, HIF1AN, LZIC, PDIK1L, PIK3AP1, KCNS1, SBNO1, GPCPD1,
KMT2C, APBB2, SBF2, FANCF, MIOS, SLC30A4, AGAP1, SPG11, PHIP, BSN, ZBTB18, GPATCH8, NFIA, ATAD2B, LRRC8B, HMBOX1, ABCF2, EXOC6, SPRED2, SOX9, RICTOR, ALG13, ZNF644, GET4, SLC25A44,
KMT2D, TBC1D13, CPEB4, POU2F1, RNF103, SCAMP4, ZBTB37, MYB, PLSCR4, FOXF2, NRIP1, FLNC, TTL, POGZ, TDRP, ZC3HAV1L, ZNF711, TBC1D9, ZBTB4, ALS2, SRGAP1, SPATA2, WDR3, COL6A1, LRP8,
PLEKHA3, ABRAXAS2, RLIM, ASH1L, SLC35E1, TOGARAM1, LCLAT1, FMNL2, SREK1, SLC44A1, SLF2, GATAD2B, ZNHIT6, ENSG00000198211, REV1, ATXN7L1, SNX2, SEC23B, LDAF1, PAN3, MTF1, USP46, PPP1R21, RUBCN, CD69,
TMEM201, ZBTB20, AGO4, TULP4, RO60, SMIM13, FBXO3, HIC2, PKD2, FOXK2, KIDINS220, PIP4K2B, DPP8, RNF217, STK4, PTPN4, DMRTA2, OCRL, DEDD, MEF2C, JAK1, KBTBD8, GUCY1A1, PPARG, UGCG,
RB1CC1, PLEKHH1, TOMM70, SEC22A, FRG1, UBN2, TM2D1, NOL4L, RC3H1, MSANTD4, PANK4, RBM33, VPS13D, LRRTM4, ACSL4, AKAP8, NR2C1, STAG1, MARCHF5, MBD2, MTLN, TSC22D2, KAT2B, BTAF1, ARID5B,
HPS3, CELSR1, DDI2, PPP1R14A, ANKFY1, ZNF24, RCHY1, LRRC61, ATMIN, FAM222B, GNE, RNF11, ZC3H7A, FYN, RUFY2, VLDLR, POSTN, CARM1, TRERF1, SRSF8, KPNA6, SLMAP, HELZ, AGO2, MED13,
MOSPD2, TRIM71, F11R, IER5L, ADAM10, ACTR8, POMT2, ABHD8, ZSCAN25, TBC1D10B, BIRC6, MAPKBP1, FLOT1, UCP2, GOPC, ZFYVE26, HIPK1, RPRD2, ARHGEF26, XPNPEP3, TPRG1L, NR2C2, MYO9A, FBXO30, ZFP36L2,
PTEN, BAZ2A, INO80D, CENPQ, ARL1, STXBP5L, SECISBP2L, SERPINB9, ATR, BAG6, NACC2, TM9SF1, CHST15, ARK2N, FRMD6, TMTC3, TXLNG, SLC12A7, BMI1, NF1, PBX3, ZNF414, SPEN, NCOA3, RBM24,
NSD1, RAB5A, CRY2, SOX4, RCOR1, CNOT4, ACVR2B, USP31, NOL9, RNF216, CLPB, SCML2, ARHGAP35, FOSL1, TBP, PTPN23, RNF213, ADD3, CLCN5, PDE8A, ZNF770, STC1, FANCM, SMARCAD1, ANKRD50,
SLC25A40, SH3PXD2A, SPRED1, RAB12, AGL, CEP97, CPNE2, CDK5R1, WDR20, ETNK1, PPP4R3A, TAF5L, ZNF451, FSTL5, TBCEL, FZD4, ACVR1B, MDFIC, BCAT1, MED12, CTSB, RALGAPB, ERC1, MARK2, DLG5,
SELENON, NEO1, LSM11, PYGB, HDAC4, ZNF654, SP2, MTHFR, DCPS, SKIL, ABI1, RC3H2, FJX1, EPS15L1, EFL1, TXNIP, CREBRF, LRP6, PHF12, DYNLL2, LPP, FAM117B, OSBP, PGAP1, LIFR,
UHMK1, GTPBP10, PLEKHF2, ARID1A, CNOT6L, EXOC1, URB1, SOCS7, CCDC137, BTBD7, TRMT1L, YES1, SNN, PTPN14, ABCC5, CHD2, GGA2, ATL2, RINT1, SLC61A1, MGA, FBXW7, KLHL15, SAMTOR, MPV17L2,
DSEL, IER3IP1, GADD45A, ABL2, SLC11A2, SEC23IP, NFIX, LETM1, SNX13, ERBIN, FAT1, MAFF, EPC1, LARP4B, SMURF2, HSPA13, CDC5L, RALGPS2, EMSY, AKAP13, TPP1, FAM199X, SAMD8, GDF15, E2F7,
PLPP5, RPP14, CADM2, KLF3, EEA1, GALNT13, KCTD20, WEE1, VEGFA, IL17RD, NPAT, RABGAP1, LNPK, ACHE, ENPP5, LLGL1, DYNC1H1, SLC27A1, FSD1L, AP4E1, DDX3Y, ZFP91, IKZF5, ERP44, ATF7IP,
MYH10, TAOK1, ATP6V0A1, CAMSAP2, CASP2, MAP3K9, WDFY3, CHERP, MNT, USF3, PCLO, DAXX, PPP1R12B, FRYL, ARHGAP32, UBXN7, KLK6, DGCR2, OBI1, ARHGAP5, MB21D2, ZNFX1, RELN, PIGX, NFAT5,
PCDH7, EPHB4, ZNF292, CBX6, BRD2, SACM1L, CDKL5, SASH1, ITGB8, BTBD10, LPIN1, CELSR2, ATP6V1B2, CPEB2, EPDR1, BRWD3, RNPEPL1, HMGXB3, CCDC71L, MAP3K2, CPNE3, ATXN1L, ITPKB, FAM135A, PHLDA1,
DFFA, SPTY2D1, TTI1, EZH1, TRIM23, TAF1B, ITCH, SLC7A1, AMPD2, FDFT1, CACUL1, NKAPD1, RPS6KA4, DPP9, ZBTB7A, RAB11FIP2, ANKHD1-EIF4EBP3, KCNQ2, STRN3, LONRF3, ZNF12, EPC2, USP15, USP34, LMBRD1,
CHD9, WDR47, DCUN1D3, CLEC16A, PPP2R5E, WDR59, FCHSD2, SHANK2, HOOK3, DLGAP1, HBP1, MBOAT7, UPF1, ADCY9, MTCL2, ARHGEF12, NAA30, ELMO1, AMOTL1, SMG1, RNF44, ARID4B, KCTD13, YIPF1, MARS2,
BAMBI, MIGA1, ZNF148, SMARCA5, LRP1, ACOX1, CPD, RNF180, PHAF1, IFT140, CABIN1, FMNL3, CSF1, MGAT4A, ZNF410, PTPRG, H4C8, GLIS2, SPIRE1, PHLPP2, SUZ12, HHEX, DGKH, ZNF678, MFHAS1,
PDE4B, KCNMA1, IRF2BPL, PPP3CB, PPP1R10, HCFC2, MAPKAPK5, ZIC5, WASHC4, ZMIZ2, RAP2C, CRY1, IGSF3, SBNO2, RFX7, JADE1, KHNYN, BCL9L, SESTD1, SLC4A7, RNF41, AGPAT1, C2orf68, BCL2L13, PANK3,
DNAJB9, KRR1, WIPF2, PIP4P1, STXBP5, RIC1, PHTF2, RELCH, KLF10, DDX6, RRM2B, NIN, KDM5B, FOXP1, ZNF264, ABCC4, TSC1, C2CD5, MAVS, LRBA, TCF7L2, LIN7B, CHIC1, EIF4ENIF1, LDLR,
ANKIB1, EGFR, STK38L, TNKS2, CSRNP3, KDM2B, SDC1, DIP2A, FKTN, USP9X, ZBED3, HES1, SPART, CDC42BPA, FBXL5, FZD5, BMP2K, XPO4, HPS5, GABPB1, MTMR4, MKLN1, SFT2D2, ZNF827, IREB2,
CHPF, PIGA, ULK2, OGFOD3, UBQLN2, UBN1, KLHL28, RPTOR, BBX, ITGB4, MIER3, AKAP9, GBF1, SLC25A32, RAB40B, KBTBD11, SLC30A1, AFF1, ZFYVE9, TTC17, BMPR2, EPG5, TAF2, ASAP1, RPAP1,
LIPA, ATP6V1C1, AP3B1, ZNF367, FAM168A, HYOU1, AKAP11, ATXN7L3B, ZNF805, PURB, CSNK2B, CD300A, RBM47, BCL2L11, IGF2R, ZFHX4, CDC14A, RAPGEF6, BAG5, STX12, ZNF609, PUM2, EVI5, ZSWIM6, BMP1,
CHML, ATP11B, MED13L, MCMBP, DPYSL2, ACACA, DDR1, ERO1A, AP1G1, PHC3, RMND5A, TRAPPC4, WRN, VPS37A, RAB30, SLAIN1, VANGL1, UBR3, HIPK2, SKIDA1, MTMR1, KCNN2, PXK, KDM2A, MID1,
TSHZ2, HMGA2, BNIP3, SYT1, ZFP1, PTPN1, KAT6A, ATG14, FAM217B, STAMBP, TBL1X, INO80, UBE4A, SLC16A7, XRN1, MMGT1, ZFHX3, BROX, EPN2, DICER1, JMY, TENT2, ENPP4, SETD2, CEP350,
CYB5R4, ABHD13, KBTBD2, PPP1R9A, NAV1, FRS2, SUCO

Targets supported by HITS-CLIP, PAR-CLIP, RNA-Seq (29):
- DOT1L (DOT1 like histone lysine methyltransferase)
- PIK3CB (phosphatidylinositol-4,5-bisphosphate 3-kinase catalytic subunit beta)
- IGF1 (insulin like growth factor 1)
- TMED8 (transmembrane p24 trafficking protein family member 8)
- CDK6 (cyclin dependent kinase 6)
- CNOT6 (CCR4-NOT transcription complex subunit 6)
- CCND2 (cyclin D2)
- NR1D2 (nuclear receptor subfamily 1 group D member 2)
- FZD6 (frizzled class receptor 6)
- CNNM4 (cyclin and CBS domain divalent metal cation transport mediator 4)
- ERCC4 (ERCC excision repair 4, endonuclease catalytic subunit)
- RASSF3 (Ras association domain family member 3)
- HECW2 (HECT, C2 and WW domain containing E3 ubiquitin protein ligase 2)
- CRACD (capping protein inhibiting regulator of actin dynamics)
- PELI1 (pellino E3 ubiquitin protein ligase 1)
- ANKRD52 (ankyrin repeat domain 52)
- KDM6B (lysine demethylase 6B)
- TET3 (tet methylcytosine dioxygenase 3)
- BAHD1 (bromo adjacent homology domain containing 1)
- MYBL1 (MYB proto-oncogene like 1)
- LRIG1 (leucine rich repeats and immunoglobulin like domains 1)
- TNRC6C (trinucleotide repeat containing adaptor 6C)
- MTMR9 (myotubularin related protein 9)
- LCORL (ligand dependent nuclear receptor corepressor like)
- CEMIP2 (cell migration inducing hyaluronidase 2)
- ETV3 (ETS variant transcription factor 3)
- FBXO33 (F-box protein 33)
- STX3 (syntaxin 3)
- EEIG1 (estrogen-induced osteoclastogenesis regulator 1)

Targets supported by HITS-CLIP, PAR-CLIP, RNA-Seq, qCLASH (2):
- EREG (epiregulin)
- FBXO28 (F-box protein 28)

Targets supported by HITS-CLIP, PAR-CLIP, RNA-Seq, sRNA-Seq (8):
- TGIF1 (TGFB induced factor homeobox 1)
- PODXL (podocalyxin like)
- TRAM1 (translocation associated membrane protein 1)
- EMP1 (epithelial membrane protein 1)
- GNB1 (G protein subunit beta 1)
- NHSL3 (NHS like 3)
- SMOC1 (SPARC related modular calcium binding 1)
- RHOB (ras homolog family member B)

Targets supported by HITS-CLIP, PAR-CLIP, qCLASH (14):
GPATCH2L, MINDY2, DCBLD2, REEP3, NABP1, SNX27, SDC4, LOC112694756, MIDN, FEM1C, UBE2W, TGFBR2, LRRC58, YY1

Targets supported by HITS-CLIP, PAR-CLIP, qCLASH, sRNA-Seq (12):
AGFG1, ARMCX2, ASPM, CDK16, CLTC, GLS, LAPTM4A, MAPK1, MT-CO2, MT-ND4, SLC7A5, UBE3C

microRNA: hsa-miR-130a-3p
